Gene list: TG(18:2(9Z,12Z)/18:4(6Z,9Z,12Z,15Z)/20:5(5Z,8Z,11Z,14Z,17Z))
Species: Homo sapiens
Database: Harmonizome dataset HMDB Metabolites of Enzymes
Link: http://www.hmdb.ca/metabolites/HMDB52767
Set type: metabolite
Association: protein-metabolite associations by manual literature curation
Measurement: association by literature curation

Genes (34):
- MOGAT3 (monoacylglycerol O-acyltransferase 3)
- APOB (apolipoprotein B)
- MTTP (microsomal triglyceride transfer protein)
- APOC3 (apolipoprotein C3)
- SLC27A1 (solute carrier family 27 member 1)
- LIPF (lipase F, gastric type)
- CD36 (CD36 molecule (CD36 blood group))
- LIPA (lipase A, lysosomal acid type)
- LIPG (lipase G, endothelial type)
- LPL (lipoprotein lipase)
- P4HB (prolyl 4-hydroxylase subunit beta)
- APOE (apolipoprotein E)
- CETP (cholesteryl ester transfer protein)
- PNPLA3 (patatin like domain 3, 1-acylglycerol-3-phosphate O-acyltransferase)
- MOGAT1 (monoacylglycerol O-acyltransferase 1)
- PLB1 (phospholipase B1)
- MOGAT2 (monoacylglycerol O-acyltransferase 2)
- DGAT2 (diacylglycerol O-acyltransferase 2)
- APOA5 (apolipoprotein A5)
- CEL (carboxyl ester lipase)
- CES1 (carboxylesterase 1)
- LIPE (lipase E, hormone sensitive type)
- MGLL (monoglyceride lipase)
- PNLIPRP1 (pancreatic lipase related protein 1)
- PNLIP (pancreatic lipase)
- PNLIPRP2 (pancreatic lipase related protein 2 (gene/pseudogene))
- CPT1A (carnitine palmitoyltransferase 1A)
- APOA1 (apolipoprotein A1)
- LIPC (lipase C, hepatic type)
- APOA4 (apolipoprotein A4)
- CPT1B (carnitine palmitoyltransferase 1B)
- PNPLA4 (patatin like domain 4, phospholipase and triacylglycerol lipase)
- CPT2 (carnitine palmitoyltransferase 2)
- DGAT1 (diacylglycerol O-acyltransferase 1)
